Disease: fundus albipunctatus
Species: Xenopus laevis
Database: Alliance of Genome Resources disease annotations
Description: A fundus dystrophy that is characterized by discrete uniform white dots over the entire fundus with greatest density in the midperiphery and no macular involvement.
Identifier: DOID:11105
Synonyms: pigmentary retinal dystrophy; RDH5-RELATED DISORDERS
Parent terms: is a retinal disease; is a fundus dystrophy
Evidence codes: IEA electronic annotation

Associated genes (8):
- rho.L (rhodopsin L homeolog): implicated via orthology, IEA based on RHO (Hsa)
- rlbp1.S (retinaldehyde binding protein 1 S homeolog): implicated via orthology, IEA based on RLBP1 (Hsa)
- rlbp1.L (retinaldehyde binding protein 1 L homeolog): implicated via orthology, IEA based on RLBP1 (Hsa)
- rdh5.L (retinol dehydrogenase 5 L homeolog): implicated via orthology, IEA based on RDH5 (Hsa)
- prph2.S (peripherin 2 (retinal degeneration, slow) S homeolog): implicated via orthology, IEA based on PRPH2 (Hsa)
- rdh5.S (retinol dehydrogenase 5 S homeolog): implicated via orthology, IEA based on RDH5 (Hsa)
- prph2.L (peripherin 2 (retinal degeneration, slow) L homeolog): implicated via orthology, IEA based on PRPH2 (Hsa)
- rho.S (rhodopsin S homeolog): implicated via orthology, IEA based on RHO (Hsa)
